GO0031643 positive regulation of myelination
Homo sapiens, miEAA, miRWalk GO mature

microRNAs (30):
hsa-let-7a-5p, hsa-let-7b-5p, hsa-let-7c-5p, hsa-let-7d, hsa-let-7d-5p, hsa-miR-103a-3p, hsa-miR-107, hsa-miR-125b-5p, hsa-miR-130a-3p, hsa-miR-130b-3p, hsa-miR-130b-5p, hsa-miR-145-5p, hsa-miR-154-5p, hsa-miR-16-5p, hsa-miR-18a-5p, hsa-miR-192-5p, hsa-miR-215-5p, hsa-miR-221-3p, hsa-miR-222-3p, hsa-miR-296-3p, hsa-miR-29a-3p, hsa-miR-29c-3p, hsa-miR-320a-3p, hsa-miR-330-5p, hsa-miR-374a-5p,
hsa-miR-425-5p, hsa-miR-484, hsa-miR-519a-3p, hsa-miR-877-3p, hsa-miR-98-5p
